Gene set: regulation of ovulation (GO:0060278)
Species: Caenorhabditis elegans
Database: WormEnrichr library GO Biological Process 2018
Set type: genes annotated to a Gene Ontology biological process

Genes (13):
lin-3, unc-52, oma-2, pat-3, unc-112, wee-1.3, pat-4, oma-1, nhr-6, deb-1, unc-15, egrh-1, myo-3
